Factor: CHD8 (chromodomain helicase DNA binding protein 8)
Organism: Homo sapiens
Source: ChIP-Atlas target genes
Method: ChIP-seq peaks within 1 kb of the transcription start site, averaged over public experiments; at most 1,000 genes are listed

Genes ranked by mean peak score (1000):
LMAN2, EIF2D, CACYBP, ZC3H6, GDF5, SNX5, MGME1, MRPL48, TM9SF4, PCGF1, ADAT2, KIAA0586, TIMM9, KMT5B, ZC3HC1, SLC39A9, MORN4, ERH, SERBP1, MED25, SUPT7L, SLC4A1AP, RAD54L2, ELAVL2, NDUFB3,
HYCC2, RPL35A, DRC9, NUDCD3, INTS5, CPEB4, NAA38, MRPL44, NACA, ZNF335, TSLIG3B, PEX3, NDUFS3, KBTBD4, FRA10AC1, SREK1, C17orf75, UFC1, YWHAE, UNK, NUF2, HACD2, MRFAP1, CWC22, CEP250,
SEC23B, KLHL18, KIF9, PAFAH2, STX18, KNL1, SHLD1, RPS15A, PMF1-BGLAP, PMF1, MRPL1, ASPSCR1, RPS7, USP30, PFKM, ZBTB40, YJU2, NDUFS7, PPIL1, RBBP5, UFD1, CDC45, AP1G1, ZC3H11A, RPL26,
GLYCTK, WDR77, ATP5PB, MED23, BNIP1, IFT70A, EXO1, LSG1, RBM26, MNAT1, CSTF2T, WDR83OS, WDR83, PNISR, CLTC, JRK, ZNF408, ARHGAP1, CDK5RAP1, RPS14, TPGS1, ANAPC15, MRFAP1L1, BAG6, TOP3B,
MTBP, MRPL13, AKAP8, IFT56, SNRPF, PREPL, CAMKMT, PSMF1, MTF2, DMAP1, B4GALT7, PIH1D2, NKAPD1, SEC24C, RABEP1, RBM23, INTS12, GSTCD, PUS10, PEX13, IBA57, USP36, HEXIM2, CSDE1, WHR1,
DXO, CTNNB1, PAXBP1, TACO1, RPL24, CYB5D1, NDUFC2-KCTD14, NDUFC2, S100A13, CHTOP, ANKRD40, TMEM101, LUC7L3, MORF4L1, SLC25A11, RNF167, KDM5A, CCDC77, RAB1B, HNRNPA1, CBX5, DRG2, RTTN, COX16, UFSP2,
ITGB3BP, EFCAB7, RABL3, GTF2E1, TATDN3, NSL1, SRCAP, LOC730183, SENP1, SEPTIN7, UQCC6, SETD4, PSMB5, ZNF524, FIZ1, YIPF2, TIMM29, PIP4K2B, CCDC97, TNPO3, ZNF770, MRPL21, IGHMBP2, GBA1, PRCC,
EEF1AKMT4-ECE2, EEF1AKMT4, ALG3, TMEM242, SUGCT, MPLKIP, CNOT3, SLC24A1, INTS14, DCAF10, GTF3C3, CLPB, ZNF121, GTF2H2C_2, HGS, ARL16, LOC389831, MRPL27, EME1, TBC1D14, AAR2, TRUB2, COQ4, IFT70B, TRDMT1,
TBC1D19, VPS13B, MBLAC1, WDR11, ELP6, ZNF507, ELOB, VPS35, ZKSCAN2, GOLGA3, ZSWIM8, TMEM41A, GTF2H2C, RIF1, ZNF274, ODC1, WASHC2A, POLR2J3, NR1H3, COQ3, ACP2, HADHB, HADHA, SSBP1, UBE2J2,
ZNF264, ENSA, SLC39A3, TRIP4, REXO1, NCSTN, COPA, KANSL2, ZNF226, KNTC1, EIF1AD, BANF1, NOL8, CENPP, PPP1R15B, CASC3, NME1-NME2, NME1, REXO4, NSFL1C, CMSS1, GTF2H2, IPO4, SCYL3, NOP16,
HIGD2A, ATF1, COMMD2, NUDT5, CDC123, DCP1A, UBE2D3, AFG1L, KMT2D, DYNC2I2, BRF2, GEMIN7, SAR1B, UBIAD1, METTL16, NSUN4, UBE2K, PSD, PPP1CC, NUP54, SNX16, TFCP2, CCDC88A, SMG8, RPAP3,
RPS26, DCTN4, HMGB1, DPY19L4, NDUFA12, SNRNP35, MTRNR2L8, PTBP1, GTF3C5, CRADD, COPS5, SLC25A51, TEFM, RAPGEF2, GABPA, ATP5PF, POLR3B, TMEM87A, GANC, MRPL39, KGD4, NDUFAF1, FAM227B, DTWD1, BBS1,
ENDOV, GOPC, ZNF518A, SRSF1, DNAJA3, ZSCAN5A, ZNF614, ZNF134, ISY1-RAB43, ISY1, TARDBP, ZZEF1, CYB5D2, WDR36, CTCF, SF3A1, CCDC157, USF1, TOR1A, SOX5, MRPS31, EIF3F, WDR13, SMG7, PCBP2,
MAF1, KPNA6, ZNF432, ZNF562, OXSR1, WDR62, THAP8, KDELR1, CABIN1, CNOT2, PLEKHM3, INO80D, HSPBP1, PEX14, ANKHD1-EIF4EBP3, ANKHD1, RPTOR, TRA2B, ZNF586, CFDP1, PHIP, ZNF207, RAB14, GSN, UBA5,
ACAD11, THAP4, SZRD1, ATG4B, XPO1, DDX1, KLHL32, TMEM217, TBC1D22B, HEXIM1, KAT5, BUD13, BCAT2, BRWD1, CHD9, ZNF165, TVP23B, MED18, ARHGEF12, DDX5, CPPED1, NOTCH2NLA, CEP97, CCDC57, PKIB,
CSTPP1, NOTCH2NLB, CPSF1, ZMYM4, VPS9D1, SLMAP, NOL12, L3MBTL2, DPAGT1, RFXANK, BORCS8, SLX9, CFAP276, BASP1, ZNF613, OPA3, RPL11, PSMA4, COIL, ZCCHC14, NOXA1, TYW2, SREK1IP1, CWC27, RBM22,
RCOR1, DBF4B, TMEM69, STX16, MPDU1, LOC100996842, SF3A3, COX8A, MOB3A, IZUMO4, MTRNR2L2, CRYBB2, MTREX, DHX29, SRSF5, CCNC, TBL3, THTPA, ZNF326, RPL29, SEC22B, CPLX2, ATXN2L, TSEN15, MED16,
ACSF3, PEX19, ARPP19, PRKAR1A, ZNF615, STARD3, AP3S2, RPL37, TOR1AIP1, ZNF772, ZNF561, ZNF790, ALG10B, DDX39B, RBL1, MRPL3, DUS1L, SLC35A1, MFF, ZBTB45, MAN2C1, RNF6, PDE4B, ZNF814, ZNF682,
NMNAT1, LZIC, PRPSAP1, THAP10, LRRC49, BTF3, OSGEPL1, COLQ, TSPAN10, NPLOC4, ARL6, VIPAS39, AHSA1, RBM33, TBC1D13, METTL6, EAF1, RPF2, CCDC124, PKIA, NOTCH2, MCRS1, ZWILCH, RPL4, RPRD1A,
RBM12, CPNE1, MLEC, ZNF776, TMEM68, TGS1, MRPL42, GPR137, GDI1, GABPB1, COPS7B, SARS2, MRPS12, SNRPD3, GUCD1, PLPBP, PHF21A, ZNF414, STX6, NUCKS1, ATF6, CGGBP1, MKRN2, TTC4, SUPT16H,
CRELD2, CELF2, ALG12, TCF12, ZNF2, MRPL4, ZNF391, ATP5F1A, TNRC6A, TERF2IP, KARS1, SRSF6, CFAP298-TCP10L, CFAP298, ZNF333, SRP9, SELENOH, RPL8, AGK, C3orf38, RFX3, BMS1, NECAP1, TRMO, VPS25,
TXNL4B, SRSF3, DHX38, OTUD7B, NOTCH2NLC, UBAP2, MMADHC, PPIL3, NIF3L1, TMEM138, CYB561A3, EIF3E, PRORP, PPP2R3C, MTOR, ZNF462, SCAND1, CCNI, N4BP1, GOLGA6L6, C1orf174, QRICH1, RUVBL1, POLE3, C9orf43,
AXL, DSTYK, KCTD5, DENND4B, CCDC28A, BLOC1S1, AURKAIP1, MARK3, HNRNPUL1, MRPL40, HIRA, RBM8A, SPDYE14, SPDYE10, RBM28, SST, SMG5, MAP2, FBXL19, SLITRK3, AP2B1, NDUFC1, NAA15, MAP3K7, FAAP20,
NAA50, ATP6V1A, CRACR2A, VAMP2, ZMPSTE24, BAIAP2L2, TSLIG1, SOD2, CLSTN1, ZRANB3, R3HDM1, GNB2, ADNP, PROSER3, M6PR, KLRG1, MAPKAPK5, CARD8, EPC1, TAF8, SEC13, PPP2R1A, NSA2, GFM2, ITM2C,
GNAQ, TFAP4, STOML2, EIF4A2, MPHOSPH10, MCEE, SNRPB, TSN, PRRC2C, TYR, ZNF79, LDB2, LCLAT1, TTI1, RPRD1B, LENG1, N4BP2L2, PSMG3, SUGT1, CLN3, FUZ, NFYC, DAZAP2, MITD1, SLC39A13,
GPR85, USPL1, ASPM, SFSWAP, ING3, SF3B4, MRPL22, CCAR2, RPL3, NOMO2, ALKBH3, TRMU, ZNF675, PDE1A, OGT, TUBGCP3, PPP2R3B, CCDC66, MRPS18C, HELQ, NCAM1, TMED10, WDPCP, MDH1, ZNF587B,
IST1, OGA, RBBP4, SPATA13, MND1, RICTOR, SF3B6, FAM228B, DEDD, ANAPC5, ZNF236, TNRC6B, TMEM222, CEP41, EIF4G3, MST1, TUT1, ARRDC3, CTXN2, U2AF2, DNAJC25-GNG10, DNAJC25, RPS24, OPA1, LOC100132202,
CIRBP, TSNAXIP1, RANBP10, C14orf119, ACIN1, TOGARAM1, KLHL28, RPL38, WT1, ZSCAN9, ZNF579, ZNF581, SLC35A3, SLC35F3, SCRN1, PABPN1, MBTPS2, GPCPD1, ZNF384, UBE3B, ZDHHC6, VTI1A, MAP3K2, COPS3, CCNG2,
TRIAP1, PUF60, RBM25, MAP3K4, ALG10, SRRM2, RPL30, ELAPOR1, PEF1, GABRA2, MPC2, DCAF6, BCL9, PTEN, KLLN, NOMO3, POLDIP3, USP21, CALM1, HUS1, ATP5MC2, TTPAL, UQCC2, MTIF2, ATAD2,
ZSCAN22, EEFSEC, VPS33A, EXOC7, COA6, MRPS7, GGA3, LOC102723623, GOLGA6L22, WRAP53, RPL32, RNPC3, ZNF638, UTP3, NMT1, DCAKD, METTL9, DIXDC1, WIPF2, SCAPER, KCTD2, ATP5PD, PCID2, CUL4A, POLR3F,
FASTKD2, DZANK1, ZNF180, MECOM, SMAP2, EIF4G1, KRTAP9-6, SRFBP1, MAP2K7, HNRNPD, NME7, BLZF1, EFTUD2, DNAAF19, RRP15, MAP3K13, PPIP5K2, GIN1, DUS3L, NDUFS4, CSTF1, AURKA, PLA2G7, GFI1B, FEM1B,
CIC, SMG6, IKZF4, DHX36, PSMA8, VDAC2, NRF1, RPP38, TXN2, VPS52, RPS18, IPPK, ZNF205, ZNF606, HNRNPA1L2, ZER1, PREX2, RAB1A, SDHAF2, CPSF7, POGZ, MCM7, AP4M1, CDK5RAP2, YOD1,
AIG1, RPL21, BCL7A, NR2C2, HEMK1, C1RL, ACBD6, PIGL, NOMO1, NCDN, KIAA0319L, EIF2AK3, AKT1S1, ELMOD1, CLPTM1, ACYP2, ZNF383, CALM2, RPS15, SRSF10, BORCS7, ERAP1, CHUK, QRFPR, AIFM2,
ZNF784, SLC12A5, COMMD9, ZNF484, ESD, RNF150, PTPA, CRAT, KDM4A, KDM5C, SNX32, SMIM10L1, PRH1-TAS2R14, GALK2, COPS2, ATP6V0C, WDR33, UQCRC2, ST8SIA1, TBC1D17, RBM12B, GNL3L, SYNGAP1, KLHL20, HMGN2,
FEZ1, GTF3C2, DIDO1, WTAP, ANP32E, CDK11B, TAOK3, SH2D6, PPFIBP2, FBXO8, CEP44, AQR, ALDH3A1, TXNDC15, RPL41, NDUFS1, EEF1B2, UBE2N, KIF15, KIAA1143, ARAP3, PAIP2, NCAPD2, MRPL51, RPA2,
ARMC8, PAN3, ERCC6L2, DLG2, TSC1, SKAP2, SELENOT, GTPBP3, NELFA, TMEM263, TMEM39B, FBXO22, HMG20A, ETV3, DNAJC2, DNAJC24, DCDC1, UBAP2L, LTAP1, OR10G9, ZNF846, SPRTN, SCNM1, LYSMD1, IMP4,
EXOC8, VMA22, RMND1, DCPH1, DEK, KIRREL1, EIF4G2, DUSP12, YBEY, TSFM, MCM3AP, CYTH2, EXD2, TMA16, RPL5, ZBTB20, HDAC4, DHX8, AP5S1, CCDC171, RAP1A, PRPF38B, GOLGA6L1, ARHGDIA, NVL,
PLK4, PRDX3, SHC1, OCIAD1, CKS1B, HMGA2, RNF121, LOC100133315, MATR3, ELP3, ZNF407, NAPEPLD, RBM4B, NELFB, UBE2B, CDKL3, FAM222B, PHB2, NDUFB5, MRPL47, PSMC3, FAM168A, DAXX, RIOK2, MRPL16,
ITPRIP, HOXC8, TMUB2, CHD1L, CCZ1, NAV3, TYW1B, RAB3GAP1, PEAK1, SNW1, FUS, RAVER1, INO80C, WDR24, WASHC2C, TCF4, GLG1, GGA1, GCDH, ZNF362, PCLO, SLC25A21, NRDE2, TIAL1, SF3B3,
RHOC, COG4, SMG9, C2CD5, WDR12, RBMS1, NSD3, CARF, ATG4C, CHD4, MRPS21, NBL1, ZNF793, PIBF1, DIS3, CACNG2, ZNF71, ZFP91, BRIX1, KDM5D, HNRNPH3, TIGD1, EIF4E2, MTFR1L, CHD8
